# PMC6369536-LSA-2018-00228 TableS3.xlsx-Summary DEG Lists-18 Ambiguous DEGs Probes Both Up Down

Organism: Homo sapiens
Source: Enrichr library Rummagene signatures
Set type: gene sets mined from supplementary tables of open-access papers
Resource: https://rummagene.com/

Labelled up (18):
DOCK1 BICD1 PSMG4 GLS NR2C1 CNIH4 MTRF1 SLC4A8 IDS ALDH1A3 ALS2 VSIG10 HDAC8 NRP2 SLC13A3 RPL31 ICMT SLC25A37

Study: PMC6369536
